Disease: microcephaly and chorioretinopathy 1
Species: Xenopus tropicalis
Database: Alliance of Genome Resources disease annotations
Description: A syndrome that is characterized by delayed psychomotor development and visual impairment, often accompanied by short stature and has material basis in homozygous or compound heterozygous mutation in the TUBGCP6 gene.
Identifier: DOID:0080105
Synonyms: MCCRP1; MICROCEPHALY AND CHORIORETINOPATHY, AUTOSOMAL RECESSIVE, 1; microcephaly and chorioretinopathy with or without mental retardation; Microcephaly and Chorioretinopathy with or without Mental Retardation, Autosomal Recessive; microcephaly with chorioretinopathy, autosomal recessive; TUBGCP6-RELATED CONDITION
Parent terms: is a autosomal recessive disease; is a Microcephaly and Chorioretinopathy
Evidence codes: IEA electronic annotation

Associated genes (1):
- tubgcp6 (tubulin gamma complex component 6): implicated via orthology, IEA based on TUBGCP6 (Hsa)
